GO term: protein localization to nuclear inner membrane
Species: Rattus norvegicus
Database: Gene Ontology annotations
Description: A process in which a protein is transported to, or maintained in, a location within the nuclear inner membrane.
Identifier: GO:0036228
Parent terms: is a protein localization to membrane; is a protein localization to nuclear envelope
Aspect: biological process
Evidence codes: IBA biological aspect of ancestor; IMP mutant phenotype; ISO sequence orthology; ISS sequence or structural similarity

Genes annotated directly (4):
- Grm5 (glutamate metabotropic receptor 5): involved in, IMP PMID:28096465
- Nup155 (nucleoporin 155): involved in, IBA
- Nup54 (nucleoporin 54): involved in, IBA
- Tmem147 (transmembrane protein 147): involved in, ISS; ISO
